negative regulation of platelet-derived growth factor receptor signaling pathway
Homo sapiens, miEAA, miRPathDB GO Biological process mature

microRNAs (3):
- hsa-miR-205-5p
- hsa-miR-200b-3p
- hsa-miR-34c-5p
